particularly
Homo sapiens, Harmonizome dataset GeneRIF Biological Term Annotations

Set type: biological term
Association: gene-biological term associations from literature-supported statements describing functions of genes
Measurement: association by literature curation

Genes (771):
A1CF, A2M, ABCA1, ABCB1, ABCB11, ABCC2, ABCC4, ABCG2, ABL1, ABO, ACADS, ACE, ACE2, ACHE, ACKR1, ACSL1, ACTN3, ADAM12, ADGRV1, ADH1B, ADIPOQ, ADIPOR2, ADM, ADORA2A, ADPGK,
ADRA2A, ADRB1, ADRB2, AFF1, AGER, AGR2, AGRP, AGT, AGTR1, AGTR2, AHNAK, AICDA, AKR1C3, AKT1, AKT2, AKT3, ALB, ALDH1A1, ALDH2, ALDH3A1, ALK, ALOX12, ALOX5, AMACR, AMH,
ANGPT1, ANGPT2, ANKK1, ANO1, APC, APEX1, APOC3, APOE, APOH, APP, AQP1, AQP10, AQP4, AR, ASPH, ATF6, ATG4A, ATG4B, ATG4D, ATM, ATP6V1G3, ATP7A, AURKA, AVPR1B, AZGP1,
B2M, BAG1, BAG3, BBS10, BCHE, BCL10, BCL2, BDNF, BEST1, BMP2, BRAF, BRCA1, BRCA2, BRD2, BRD4, C1QB, C1QBP, C1QTNF1, C3, C9orf72, CA2, CA9, CACNA1A, CALR, CAP1,
CARM1, CASP3, CAV1, CAV2, CBL, CBX2, CCKBR, CCL18, CCL2, CCL25, CCL3, CCL4, CCL5, CCL7, CCN2, CCNA2, CCNB1, CCNB2, CCND1, CCR5, CD14, CD177, CD19, CD34, CD36,
CD4, CD40LG, CD44, CD5, CD80, CD81, CD82, CDC20, CDC42, CDH1, CDKN1A, CDKN1B, CDKN1C, CDKN2A, CDON, CDX2, CEACAM1, CEBPA, CEBPD, CES3, CFLAR, CFTR, CHAT, CHGB, CHI3L1,
CHRNA3, CHRNE, CHRNG, CHSY1, CHUK, CKAP5, CKS1B, CLCN5, CLOCK, CLPTM1L, CLU, CNR1, CNR2, COL1A1, COL4A1, COL4A3, COL4A4, COL5A1, COMT, CRIPTO3, CRISP3, CRLS1, CRP, CRYAB, CSF1,
CSF3, CSF3R, CSNK1E, CST3, CST6, CTBP1, CTBP2, CTLA4, CTNNB1, CTSK, CX3CR1, CXCL1, CXCL10, CXCL8, CXCR3, CXCR5, CYBA, CYP11A1, CYP17A1, CYP19A1, CYP1A1, CYP24A1, CYP2A6, CYP2C19, CYP2D6,
CYP2E1, CYP3A4, CYP7B1, DAB2IP, DAOA, DAXX, DEFA1A3, DGAT1, DIO1, DIO2, DISC1, DKK1, DLK1, DNAJC10, DNMT3B, DOK5, DPP4, DRD2, DSPP, DTNBP1, DUSP6, DUT, DYSF, EDN1, EDN3,
EDNRA, EDNRB, EFNB2, EGFR, EIF2AK2, EIF3E, EIF4E, ELN, ENPP1, ENPP2, EPAS1, EPB41, EPHA5, EPHX1, ERBB2, ERBB4, ERCC1, ERCC5, ESR1, ESR2, EWSR1, EZH2, F10, F12, F2RL2,
F8, FABP2, FABP3, FADS1, FADS2, FAM107A, FAM3A, FASLG, FBN1, FBRS, FBXO47, FCER1A, FCGR2A, FCGR3A, FERMT3, FFAR2, FFAR4, FGB, FGF2, FGF21, FGF23, FGFR2, FGFR4, FH, FKBP5,
FLT1, FLT3, FMO3, FMR1, FOXL2, FOXO4, FOXP3, FSCN2, FTO, FXR1, FYN, G6PD, GABBR2, GABRA3, GAST, GATA3, GBP1, GC, GDF15, GFAP, GGT1, GHRL, GHSR, GIPC1, GLA,
GM2A, GNAQ, GNAS, GPC3, GPER1, GPX1, GRIN2A, GRN, GSR, GSTA1, GSTA4, GSTM1, GSTP1, GSTT1, H19, HAMP, HAVCR1, HAVCR2, HFE, HGF, HIC1, HIF1A, HLA-A, HLA-C, HLA-DQB1,
HLA-DRB1, HLA-E, HLA-G, HMCN1, HNF1A, HNF1B, HNF4A, HP, HRAS, HRG, HRH1, HRH4, HSD17B3, HSD3B1, HSPA5, HSPB1, HSPD1, HTR1A, HTR1B, HTR2A, HTR2C, HTR3A, ICAM1, ID1, ID3,
IDH1, IDH2, IFITM3, IFNG, IFNL3, IGF1, IGF1R, IGF2, IGFBP2, IGFBP5, IGHE, IKZF1, IL10, IL17A, IL17F, IL18, IL19, IL1A, IL1B, IL1R1, IL20, IL21, IL2RA, IL33, IL33R,
IL3RA, IL4, IL4R, IL6, IL9, INPPL1, INS, INSL3, INSM1, IRF4, IRF6, IRS1, IRS2, IRX4, ISL1, ITGA11, ITGA2, ITGAV, ITGB1, ITLN1, ITPR1, ITPR3, JAK1, JAK2, JTB,
JUP, KCNE1, KCNH2, KCNJ5, KCNN3, KCNQ1, KDM2A, KDR, KEAP1, KIF11, KIR2DS2, KIR2DS4, KIR2DS5, KIR3DL1, KIT, KLK5, KMT2A, KPNB1, KRAS, KRT18, LAMC2, LBP, LCN2, LEP, LEPR,
LGALS3, LIG4, LILRA3, LIMD1, LIPC, LMNA, LOXL1, LPAR2, LPL, LPP, LRRK2, LTA, LTBP2, MAF, MAGEC1, MAOA, MAOB, MAP2, MAP3K14, MAPK1, MAPK3, MAPT, MARCO, MARK4, MATN3,
MBL2, MC1R, MDM2, MECOM, MET, MFN1, MFN2, MGMT, MIA, MID1, MIF, MIR1-1, MIR106B, MIR17HG, MIR192, MIR194-1, MIR21, MIR218-1, MIR221, MIR2861, MIR34A, MIR451A, MIR628, MIR9-1, MIR9-2,
MIR9-3, MKI67, MLLT1, MMP1, MMP11, MMP12, MMP13, MMP14, MMP2, MMP3, MMP8, MMP9, MNDA, MPO, MPZ, MSH2, MSN, MSR1, MTHFR, MTOR, MTRR, MTTP, MUC1, MUC16, MUC2,
MUC5AC, MYC, MYCBP2, NAIP, NAT2, NCAM1, NDRG1, NEFL, NEWENTRY, NF2, NFATC1, NFE2L2, NFKB1, NLRP1, NMT1, NOD2, NOS1, NOS1AP, NOS2, NOS3, NOTCH1, NOTCH3, NPAS2, NPM1, NPPA,
NPPB, NPSR1, NPY2R, NQO1, NR1I2, NR3C1, NR5A1, NRAS, NRG1, NTF3, NTRK3, NTSR1, OGG1, OLR1, OVGP1, P2RY12, PADI1, PAH, PARK7, PARP1, PAX2, PAX6, PAX8, PCSK9, PDCD1,
PDE6B, PDPN, PDZK1, PER1, PER3, PGR, PIK3CA, PIK3CG, PIN1, PKM, PLA2G2A, PLAT, PLAU, PLAUR, PLD1, PNPLA3, POLG, POLK, PON1, PON3, POPDC1, POU5F1, PPARD, PPARG, PPARGC1A,
PPIA, PRDM2, PRDX6, PREX1, PRKACA, PRKCB, PRKCD, PRKCE, PRKCH, PRKCZ, PRKD1, PRKDC, PRKN, PSEN1, PTCH1, PTEN, PTGS2, PTH, PTH1R, PTK2, PTK7, PTPN1, PTPN22, PTTG1, PVR,
PXN, PYGB, PYY, RAC1, RAD51, RAF1, RAN, RARA, RARB, RASAL1, RBP4, RDX, REG1B, RELB, REN, RET, RETN, RGCC, RGN, RGS16, RIT1, RNF213, RPS6KA3, RRM1, RTN4,
RTN4R, RUNX1T1, RXRG, S100A12, S100A16, S100A8, S100A9, S100B, SALL4, SAMHD1, SASH1, SCAMP2, SCARB1, SCGB2A1, SCN1A, SDHB, SELPLG, SERPINA1, SERPINB2, SERPINB3, SERPINC1, SERPINE1, SF3B1, SGK1, SGK3,
SGPL1, SHBG, SIX6, SKP2, SLC11A1, SLC22A15, SLC22A16, SLC22A2, SLC22A4, SLC22A5, SLC24A3, SLC2A13, SLC39A14, SLC4A4, SLC6A15, SLC6A4, SLC6A8, SLCO1B1, SLCO1B3, SMAD3, SNCA, SNCB, SNCG, SOCS3, SOD1,
SOD2, SOD3, SORT1, SOX2, SOX4, SOX9, SPG11, SPP1, SPTBN2, SQSTM1, SRC, SRF, SRSF5, SRSF6, SRY, SSTR1, SSTR2, SSTR5, STAT3, STAT6, STK11, STX1A, SUFU, SYCN, SYK,
TAS2R38, TCF7L2, TERT, TET2, TF, TFAM, TFF3, TFPI, TFRC, TGFB1, THY1, TIMP1, TINF2, TJP1, TLR2, TLR3, TLR4, TLR7, TLR8, TMEM43, TMSB10, TNF, TNFRSF10A, TNFRSF11A, TNFRSF11B,
TNFRSF1A, TNFRSF6B, TNFSF11, TNFSF13, TNFSF13B, TNFSF14, TNFSF15, TNFSF4, TNNI1, TP53, TP63, TP73, TPD52, TPMT, TPO, TPX2, TRAF2, TRD, TREM1, TRPA1, TRPC4, TRPM6, TRPM7, TRPV1, TSC1,
TSC2, TXNIP, TYMS, TYR, UCHL1, UGT1A9, UGT2A3, UGT2B17, VCAM1, VDR, VEGFA, VNN1, VRK1, VTN, WFDC2, XIAP, XIST, XRCC1, XRCC3, XRCC5, ZFYVE26
